Organism: Mus musculus
Source: TFLink, small-scale evidence

Targets (29):
- Bcl2l1 (BCL2-like 1): inferred by curator [TRRUST]; PMID 11278399, 29087512, 19179380
- Cd4 (CD4 antigen): inferred by curator [TRRUST]; PMID 8356078, 29087512
- Cdkn2a (cyclin dependent kinase inhibitor 2A): inferred by curator [TRRUST]; PMID 11234019, 29087512
- Csf1r (colony stimulating factor 1 receptor): inferred by curator [TRRUST]; PMID 29087512, 9506963, 7964503
- Csf3r (colony stimulating factor 3 receptor): inferred by curator [TRRUST]; PMID 29087512, 7964503
- Dusp6 (dual specificity phosphatase 6): inferred by curator [TRRUST]; PMID 18321244, 29087512
- Egr1 (early growth response 1): inferred by curator [TRRUST]; PMID 29087512, 9207063
- Erg (ETS transcription factor): inferred by curator [TRRUST]; PMID 29087512, 7731694
- Etv4 (ets variant 4): inferred by curator [TRRUST]; PMID 29087512, 7760840
- Fli1 (Fli1 proto-oncogene, ETS transcription factor): inferred by curator [TRRUST]; PMID 19829305, 29087512
- Flii (flightless I actin binding protein): inferred by curator [TRRUST]; PMID 19829305, 29087512
- Flt4 (FMS-like tyrosine kinase 4): inferred by curator [TRRUST]; PMID 29087512, 21807940
- Hmox1 (heme oxygenase 1): inferred by curator [TRRUST]; PMID 29087512, 15590657
- Hmox2 (heme oxygenase 2): inferred by curator [TRRUST]; PMID 29087512, 15590657
- Ifne (interferon epsilon): inferred by curator [TRRUST]; PMID 15217985, 29087512
- Jun (Jun proto-oncogene, AP-1 transcription factor subunit): inferred by curator [TRRUST]; PMID 29087512, 7760840
- Kcnh2 (potassium voltage-gated channel, subfamily H (eag-related), member 2): inferred by curator [TRRUST]; PMID 29087512, 7731694
- Kit (Kit proto-oncogene receptor tyrosine kinase): inferred by curator [TRRUST]; PMID 9490676, 29087512
- Krt8 (keratin 8): inferred by curator [TRRUST]; PMID 7510396, 29087512
- Mdm2 (MDM2 proto-oncogene): inferred by curator [TRRUST]; PMID 29087512, 12750288
- Nab2 (Ngfi-A binding protein 2): inferred by curator [TRRUST]; PMID 29087512, 18096076
- Nanos2 (nanos C2HC-type zinc finger 2): inferred by curator [TRRUST]; PMID 29087512, 12896968
- Nos2 (nitric oxide synthase 2, inducible): inferred by curator [TRRUST]; PMID 29087512, 12896968
- Pcyt1a (phosphate cytidylyltransferase 1, choline, alpha isoform): inferred by curator [TRRUST]; PMID 19168148, 29087512
- Setdb1 (SET domain, bifurcated 1): inferred by curator [TRRUST]; PMID 18319327, 29087512
- Sh2d1a (SH2 domain containing 1A): inferred by curator [TRRUST]; PMID 15459902, 29087512
- Stab1 (stabilin 1): inferred by curator [TRRUST]; PMID 29087512, 22334667
- Tie1 (tyrosine kinase with immunoglobulin-like and EGF-like domains 1): inferred by curator [TRED]; PMID 17202159
- Tlr13 (toll-like receptor 13): inferred by curator [TRRUST]; PMID 29087512, 19487701

Transcription factor: Ets2 (Ets proto-oncogene 2, transcription factor)
